Increased level of N-acetylneuraminic acid in urine
Homo sapiens, Human Phenotype Ontology gene annotations

An increase in the level of N-acetylneuraminic acid in the urine.

Identifier: HP:0410156
Synonyms: Increased level of NANA in urine; Increased level of Neu5Ac in urine
Parent terms: is a Abnormal urine metabolite level

Genes with this phenotype in their diseases (1):
- GNE (glucosamine (UDP-N-acetyl)-2-epimerase/N-acetylmannosamine kinase): sialuria (OMIM:269921, 1/1)
